Organism: Homo sapiens
Source: Gene Ontology annotations
Aspect: cellular component
Evidence codes: IBA biological aspect of ancestor; IDA direct assay; IPI physical interaction

Genes annotated directly (2):
- BARD1 (BRCA1 associated RING domain 1): part of, IPI PMID:11573085; IDA PMID:12890688; IDA PMID:15265711; IDA PMID:19117993; 2 more
- BRCA1 (BRCA1 DNA repair associated): part of, IPI PMID:11573085; IDA PMID:12890688; IDA PMID:15265711; IDA PMID:19117993; 2 more

GO term: BRCA1-BARD1 complex
A heterodimeric complex comprising BRCA1 and BARD1, which possesses ubiquitin ligase activity and is involved in genome maintenance, possibly by functioning in surveillance for DNA damage.
Identifier: GO:0031436
Parent terms: is a nuclear ubiquitin ligase complex
